Organism: Mus musculus
Source: miEAA, GO Annotations indirect mature

microRNAs (31):
- mmu-miR-9-5p
- mmu-miR-3102-3p
- mmu-miR-362-5p
- mmu-miR-29b-3p
- mmu-miR-297a-5p
- mmu-miR-29c-3p
- mmu-miR-223-3p
- mmu-let-7b-5p
- mmu-miR-448-3p
- mmu-miR-17-5p
- mmu-miR-467f
- mmu-miR-15a-5p
- mmu-miR-669h-3p
- mmu-miR-29a-3p
- mmu-miR-669j
- mmu-miR-324-3p
- mmu-miR-149-5p
- mmu-miR-5101
- mmu-miR-425-5p
- mmu-miR-297b-5p
- mmu-miR-3093-5p
- mmu-miR-669i
- mmu-miR-758-3p
- mmu-miR-297c-5p
- mmu-miR-340-5p
- mmu-miR-26a-5p
- mmu-miR-129-5p
- mmu-miR-466f-3p
- mmu-miR-669k-3p
- mmu-miR-669f-3p
- mmu-miR-1958

microRNA set: postsynaptic neurotransmitter receptor internalization (GO:0098884)
